Relations of Homo sapiens RPS6KA6 in curated interaction databases, through Pathway Commons

RPS6KA6 interacts with ADIRF (IntAct/BioGRID) [PMID 21900206]; APP (BioGRID) [PMID 21832049]; CDC37 (IntAct/BioGRID) [PMID 22939629, 24189400]; CDHR2 (IntAct/BioGRID) [PMID 32707033]; CEBPZ (IntAct/BioGRID) [PMID 21900206]; CENPB (IntAct/BioGRID) [PMID 21900206]; CLEC3B (IntAct/BioGRID) [PMID 21900206]; DDX18 (IntAct/BioGRID) [PMID 32707033]; DHX34 (IntAct/BioGRID) [PMID 21900206]; DLAT (BioGRID) [PMID 31678930]; DNAJC13 (IntAct/BioGRID) [PMID 21900206]; DNMT1 (IntAct/BioGRID) [PMID 21900206]; ERG28 (IntAct/BioGRID) [PMID 21900206]; FBN3 (IntAct/BioGRID) [PMID 21900206]; FGFR4 (BioGRID) [PMID 35384245]; FLOT2 (BioGRID) [PMID 31678930]; FZD5 (IntAct/BioGRID) [PMID 21900206]; GGA2 (IntAct/BioGRID) [PMID 31678930, 32707033]; GRSF1 (BioGRID) [PMID 31678930]; H2AZ1 (IntAct/BioGRID) [PMID 32707033]; HMGN1 (IntAct/BioGRID) [PMID 32707033]; HSP90AA1 (BioGRID) [PMID 22939624]; HSP90AB1 (IntAct) [PMID 22939624]; HUNK (BioGRID) [PMID 33961781]; LMO4 (IntAct/BioGRID) [PMID 21900206].
RPS6KA6 interacts with LTN1 (BioGRID) [PMID 31678930]; MAP2K2 (IntAct/BioGRID) [PMID 32707033]; MAPK1 (BioGRID) [PMID 31678930, 33961781]; MAPK3 (IntAct/BioGRID) [PMID 21900206, 31678930, 32707033]; MASP1 (IntAct/BioGRID) [PMID 21900206]; MBP (BioGRID) [PMID 22939629]; MDC1 (IntAct/BioGRID) [PMID 32707033]; MED24 (IntAct/BioGRID) [PMID 21900206]; MICAL1 (IntAct/BioGRID) [PMID 21900206]; MKI67 (IntAct/BioGRID) [PMID 32707033]; MPP1 (IntAct/BioGRID) [PMID 21900206]; NF1 (IntAct/BioGRID) [PMID 32707033]; NFYA (BioGRID) [PMID 22939629]; NOC2L (IntAct/BioGRID) [PMID 32707033]; NR4A1 (IntAct/BioGRID/HPRD) [PMID 16169070]; OSGIN1 (IntAct/BioGRID) [PMID 26186194, 28514442, 33961781]; PQBP1 (BioGRID) [PMID 22939629]; RBPJ (IntAct/BioGRID) [PMID 21900206]; RGPD1 (BioGRID) [PMID 31678930]; RGPD2 (BioGRID) [PMID 31678930]; RPLP1 (IntAct/BioGRID) [PMID 21900206]; RRP1B (IntAct/BioGRID) [PMID 32707033]; RXRA (IntAct/BioGRID) [PMID 21900206]; SAP30BP (IntAct/BioGRID) [PMID 21900206]; SLC9A1 (BioGRID) [PMID 22939629].
RPS6KA6 interacts with SMN1 (BioGRID) [PMID 31678930]; SMN2 (BioGRID) [PMID 31678930]; SPRED2 (IntAct/BioGRID) [PMID 32296183]; SPTBN4 (IntAct/BioGRID) [PMID 21900206]; SYNE4 (IntAct/BioGRID) [PMID 21900206]; TOP2A (IntAct/BioGRID) [PMID 32707033]; TRIM33 (BioGRID) [PMID 31678930]; UBAC1 (BioGRID) [PMID 22939629]; UBE2I (BioGRID) [PMID 17709345]; UFM1 (IntAct/BioGRID) [PMID 21900206]; WNK1 (IntAct/BioGRID) [PMID 32707033]; ZNF227 (IntAct/BioGRID) [PMID 21900206]; ZNF746 (IntAct/BioGRID) [PMID 21900206].